Organism: Homo sapiens
Source: Harmonizome dataset GeneRIF Biological Term Annotations
Set type: biological term
Association: gene-biological term associations from literature-supported statements describing functions of genes
Measurement: association by literature curation

Genes (47):
PTGER4 EP300 FGF2 CYP19A1 TBXA2R PTGIR RORC EGF COL1A1 ADCY2 WNT3A PTGFR KNG1 PTGER3 MAPK1 MAPK3 IL1B MAPK9 PPARG BRCA1 TNF CTNNB1 MMP1 MAPK8 RAPGEF3
AKT1 CEBPB NFKB1 S100A8 PRKACA ARRB1 PTGDR SPAG11B PTGS2 PTGER2 VEGFA ADCY4 SP1 HPGD ITGB1 STAR IL6 PFN1 HAS2 PTGER1 MAPK14 KCNN4

Set: ep2
